Gene set: LINC00430
Species: Homo sapiens
Database: Enrichr library lncHUB lncRNA Co-Expression
Set type: genes whose expression correlates most with the named gene across public RNA-seq samples
Resource: https://amp.pharm.mssm.edu/lnchub/

Genes (100):
- ACP5 (acid phosphatase 5, tartrate resistant)
- ADAT3 (adenosine deaminase tRNA specific 3)
- BGLAP (bone gamma-carboxyglutamate protein)
- BOLA2 (bolA family member 2)
- BOLA2-SMG1P6 (BOLA2-SMG1P6 readthrough)
- CATSPER4 (cation channel sperm associated 4)
- CCDC144A (coiled-coil domain containing 144A)
- CDC26 (cell division cycle 26)
- DEFB116 (defensin beta 116)
- DGKH (diacylglycerol kinase eta)
- DGKI (diacylglycerol kinase iota)
- DUSP21 (dual specificity phosphatase 21)
- ELOA2 (elongin A2)
- EME1 (essential meiotic structure-specific endonuclease 1)
- IGFBP6 (insulin like growth factor binding protein 6)
- IL23R (interleukin 23 receptor)
- ISG15 (ISG15 ubiquitin like modifier)
- KRTAP19-2 (keratin associated protein 19-2)
- KRTAP19-8 (keratin associated protein 19-8)
- KRTAP23-1 (keratin associated protein 23-1)
- KRTAP27-1 (keratin associated protein 27-1)
- LHFPL7 (LHFPL tetraspan subfamily member 7)
- LRTM3 (leucine rich repeat transmembrane protein 3)
- LSM7 (LSM7 homolog, U6 small nuclear RNA and mRNA degradation associated)
- MATK (megakaryocyte-associated tyrosine kinase)
- MMP9 (matrix metallopeptidase 9)
- MRPL23 (mitochondrial ribosomal protein L23)
- MRPS34 (mitochondrial ribosomal protein S34)
- MT1G (metallothionein 1G)
- MTLN (mitoregulin)
- NDUFAF8 (NADH:ubiquinone oxidoreductase complex assembly factor 8)
- NDUFS6 (NADH:ubiquinone oxidoreductase subunit S6)
- NLRP14 (NLR family pyrin domain containing 14)
- NOC4L (nucleolar complex associated 4 homolog)
- NTHL1 (nth like DNA glycosylase 1)
- OLFML2A (olfactomedin like 2A)
- OR10G3 (olfactory receptor family 10 subfamily G member 3)
- OR10W1 (olfactory receptor family 10 subfamily W member 1)
- OR12D3 (olfactory receptor family 12 subfamily D member 3)
- OR1A1 (olfactory receptor family 1 subfamily A member 1)
- OR1A2 (olfactory receptor family 1 subfamily A member 2)
- OR1B1 (olfactory receptor family 1 subfamily B member 1)
- OR1D5 (olfactory receptor family 1 subfamily D member 5)
- OR1N2 (olfactory receptor family 1 subfamily N member 2)
- OR1S1 (olfactory receptor family 1 subfamily S member 1)
- OR2M7 (olfactory receptor family 2 subfamily M member 7)
- OR4C12 (olfactory receptor family 4 subfamily C member 12)
- OR4C13 (olfactory receptor family 4 subfamily C member 13)
- OR4D11 (olfactory receptor family 4 subfamily D member 11)
- OR4D5 (olfactory receptor family 4 subfamily D member 5)
- OR4D9 (olfactory receptor family 4 subfamily D member 9)
- OR4K5 (olfactory receptor family 4 subfamily K member 5)
- OR51V1 (olfactory receptor family 51 subfamily V member 1)
- OR52B2 (olfactory receptor family 52 subfamily B member 2)
- OR5A2 (olfactory receptor family 5 subfamily A member 2)
- OR5AC2 (olfactory receptor family 5 subfamily AC member 2)
- OR5B17 (olfactory receptor family 5 subfamily B member 17)
- OR5D13 (olfactory receptor family 5 subfamily D member 13)
- OR5D16 (olfactory receptor family 5 subfamily D member 16)
- OR5L1 (olfactory receptor family 5 subfamily L member 1)
- OR6C65 (olfactory receptor family 6 subfamily C member 65)
- OR6C75 (olfactory receptor family 6 subfamily C member 75)
- OR6S1 (olfactory receptor family 6 subfamily S member 1)
- OR6Y1 (olfactory receptor family 6 subfamily Y member 1)
- OR8B8 (olfactory receptor family 8 subfamily B member 8)
- OR8H1 (olfactory receptor family 8 subfamily H member 1)
- OR8J3 (olfactory receptor family 8 subfamily J member 3)
- OR9I1 (olfactory receptor family 9 subfamily I member 1)
- P2RY11 (purinergic receptor P2Y11)
- PANX3 (pannexin 3)
- PEX16 (peroxisomal biogenesis factor 16)
- PLCZ1 (phospholipase C zeta 1)
- PRAMEF18 (PRAME family member 18)
- RAD9A (RAD9 checkpoint clamp component A)
- REDIC1 (regulator of DNA class I crossover intermediates 1)
- RNF152 (ring finger protein 152)
- RP9 (RP9 pre-mRNA splicing factor)
- RPL21 (ribosomal protein L21)
- RPL27A (ribosomal protein L27a)
- RPL35 (ribosomal protein L35)
- RPL36A (ribosomal protein L36a)
- RPL36A-HNRNPH2 (RPL36A-HNRNPH2 readthrough)
- RPL39 (ribosomal protein L39)
- RPLP2 (ribosomal protein lateral stalk subunit P2)
- RPS15 (ribosomal protein S15)
- RPS19BP1 (ribosomal protein S19 binding protein 1)
- SCML1 (Scm polycomb group protein like 1)
- SERTM2 (serine rich and transmembrane domain containing 2)
- SLC36A3 (solute carrier family 36 member 3)
- SPMIP2 (sperm microtubule inner protein 2)
- SUGT1 (SGT1 assembly cochaperone of MIS12 kinetochore complex)
- TAS2R13 (taste 2 receptor member 13)
- TAS2R39 (taste 2 receptor member 39)
- TAS2R7 (taste 2 receptor member 7)
- TCIRG1 (T cell immune regulator 1, ATPase H+ transporting V0 subunit a3)
- TEX29 (testis expressed 29)
- TIMM8A (translocase of inner mitochondrial membrane 8A)
- TSKS (testis specific serine kinase substrate)
- ZIM3 (zinc finger imprinted 3)
- ZNF593 (zinc finger protein 593)
